# peptidyl-arginine methylation

Organism: Mus musculus
Source: Gene Ontology annotations
Aspect: biological process
Evidence codes: IDA direct assay; ISO sequence orthology

The addition of a methyl group to an arginine residue in a protein.

Genes annotated directly (1):
- Prdm1 (PR domain containing 1, with ZNF domain): involved in, IDA (occurs in primordial germ cell) PMID:16699504

Genes annotated directly: involved in, ISO (6):
Prmt7, Prmt1, Prmt5, Prmt8, Icmt, Prmt3

Further genes annotated to more specific terms (1):
Ndufaf7

Identifier: GO:0018216
Parent terms: is a protein methylation; is a peptidyl-arginine modification
Child terms with annotated genes: peptidyl-arginine N-methylation (4)
